Gene list: RARG
Species: Homo sapiens
Database: Harmonizome dataset Pathway Commons Protein-Protein Interactions
Description: retinoic acid receptor, gamma. This gene encodes a retinoic acid receptor that belongs to the nuclear hormone receptor family. Retinoic acid receptors (RARs) act as ligand-dependent transcriptional regulators. When bound to ligands, RARs activate transcription by binding as heterodimers to the retinoic acid response elements (RARE) found in the promoter regions of the target genes. In their unbound form, RARs repress transcription of their target genes. RARs are involved in various biological processes, including limb bud development, skeletal growth, and matrix homeostasis. Alternatively spliced transcript variants encoding different isoforms have been found for this gene. [provided by RefSeq, Aug 2011] (NCBI Entrez Gene Database, 5916)
Link: http://www.ncbi.nlm.nih.gov/gene/5916
Set type: interacting protein
Association: protein-protein associations from low-throughput or high-throughput protein-protein interaction data
Measurement: association by data aggregation

Genes (56):
ACY3, AJUBA, AKT1, CCNH, CDK7, DMPK, EIF3I, GTF2F1, H2AZ1, HACE1, HMGA1, IL24, ITGB1BP2, LSR, MAP6, MAPK1, MAPK14, MAPK3, MNAT1, MORF4L2, MRPL12, MTMR6, NCOA1, NCOA3, NCOR1,
NCOR2, NKX3-1, NR0B2, NR2F6, OIP5, PDCD2L, PIP5K1A, PLOD2, PNRC1, PNRC2, PPP1R7, PRKACA, PSMC5, RARA, RARB, RHPN2, RXRA, RXRB, RXRG, SMAD3, SORBS3, SPHK1, SRC, SRF, SRP14,
SUZ12, TNIP1, UBC, XPO5, ZNF423, ZNF576
